Organism: Macaca mulatta
Source: Gene Ontology annotations
Aspect: biological process
Evidence codes: IBA biological aspect of ancestor; IEA electronic annotation

Genes annotated directly (2):
- B3GNT6 (UDP-GlcNAc:betaGal beta-1,3-N-acetylglucosaminyltransferase 6): involved in, IBA
- B3GNT9 (UDP-GlcNAc:betaGal beta-1,3-N-acetylglucosaminyltransferase 9): involved in, IBA

Genes annotated directly: involved in, IBA; IEA (4):
- B3GNT2 (UDP-GlcNAc:betaGal beta-1,3-N-acetylglucosaminyltransferase 2)
- B3GNT3 (UDP-GlcNAc:betaGal beta-1,3-N-acetylglucosaminyltransferase 3)
- B3GNT4 (UDP-GlcNAc:betaGal beta-1,3-N-acetylglucosaminyltransferase 4)
- B3GNT8 (UDP-GlcNAc:betaGal beta-1,3-N-acetylglucosaminyltransferase 8)

GO term: poly-N-acetyllactosamine biosynthetic process
The chemical reactions and pathways resulting in the formation of poly-N-acetyllactosamine, a carbohydrate composed of N-acetyllactosamine repeats (Gal-beta-1,4-GlcNAc-beta-1,3)n.
Identifier: GO:0030311
Synonyms: poly-N-acetyllactosamine anabolism; poly-N-acetyllactosamine biosynthesis; poly-N-acetyllactosamine formation; poly-N-acetyllactosamine synthesis
Parent terms: is a aminoglycan biosynthetic process; is a poly-N-acetyllactosamine metabolic process
